# anaplastic astrocytoma

Organism: Saccharomyces cerevisiae S288C
Source: Alliance of Genome Resources disease annotations
Evidence codes: IMP mutant phenotype; ISS sequence or structural similarity

A malignant astrocytoma that is characterized by cells with regular, round to oval nuclei.

Associated genes (1):
- POL2 (DNA polymerase epsilon catalytic subunit): implicated, IMP PMID:29352080; ISS based on POLE (Hsa) PMID:29352080

Identifier: DOID:3078
Synonyms: anaplastic astrocytomas; grade III astrocytic tumor; grade III astrocytoma; grade III astrocytomas
Parent terms: is a malignant astrocytoma
